MER
Homo sapiens, Harmonizome dataset Kinase Library Tyrosine Kinome Atlas

Set type: kinase
Association: substrate-kinase associations from high-thorughput and low-thoroughput phosphoproteomics data
Measurement: protein expression by mass spectrometry

Genes (100):
KMT5A UNG SRCIN1 ARRDC3 KLC3 GTF2E1 TWF1 LILRB1 RALGPS2 C9orf78 SH2D3C PRPS1 STING1 COG3 DGKK LILRB2 LOC102725035 GCHFR PRPS2 STARD13 FHIT ARHGEF15 RIPOR3 PPBP SLC39A3
SCAF8 MUC16 MX2 CLMP TWF2 F5 TAMALIN RABGAP1L KAT2B RFTN1 PTPRB ENO2 CSNK2A2 IPO9 FKBP6 FHOD1 MPZ SIPA1L1 CAPN2 UBASH3A ASNS DOK3 PCYOX1 EXPH5 MPIG6B
DPH6 RIC1 CEACAM3 STYK1 CNOT9 KAT2A LSM14B FPR2 CEP89 RPS10 RPS10-NUDT3 SIRT2 PLXDC2 FAF2 AFG2B DAPP1 TBL3 UBE2E3 UBE2E1 UBE2E2 ZCCHC3 PHLDB3 SLC6A8 STAM2 DOK4
GUCY1B1 RRN3 RABL6 CMKLR1 MKNK1 NR1D1 CD300LB VPS28 KTN1 DNAJC2 NUMA1 INPP5D ATP2B2 CKS1B PUDP MND1 PSMB8 DNAJC5 WWP2 MAP3K3 KCNN1 ANXA6 PEBP1 CHD2 STRBP
